Organism: Homo sapiens
Source: KEA3, KinomeScan library
Content: kinases bound by a drug in KINOMEscan assays

Kinases bound (89):
- PGFRA
- EPHB6 (EPH receptor B6)
- MP2K1
- KPCD3
- STK3 (serine/threonine kinase 3)
- KIT (KIT proto-oncogene, receptor tyrosine kinase)
- FGR (FGR proto-oncogene, Src family tyrosine kinase)
- FYN (FYN proto-oncogene, Src family tyrosine kinase)
- VGFR2
- HUNK (hormonally up-regulated Neu-associated kinase)
- DCLK3 (doublecortin like kinase 3)
- LCK (LCK proto-oncogene, Src family tyrosine kinase)
- LIMK2 (LIM domain kinase 2)
- BLK (BLK proto-oncogene, Src family tyrosine kinase)
- CLK2 (CDC like kinase 2)
- CDK19 (cyclin dependent kinase 19)
- AURKB (aurora kinase B)
- MP2K5
- DDR2 (discoidin domain receptor tyrosine kinase 2)
- BRAF (B-Raf proto-oncogene, serine/threonine kinase)
- PTK6 (protein tyrosine kinase 6)
- PGFRB
- SRC (SRC proto-oncogene, non-receptor tyrosine kinase)
- ABL1 (ABL proto-oncogene 1, non-receptor tyrosine kinase)
- CDKL2 (cyclin dependent kinase like 2)
- TNIK (TRAF2 and NCK interacting kinase)
- EIF2AK4 (eukaryotic translation initiation factor 2 alpha kinase 4)
- RIPK2 (receptor interacting serine/threonine kinase 2)
- CAMK1 (calcium/calmodulin dependent protein kinase I)
- MP2K4
- SLK (STE20 like kinase)
- MK09
- LYN (LYN proto-oncogene, Src family tyrosine kinase)
- MAP4K4 (mitogen-activated protein kinase kinase kinase kinase 4)
- MINK1 (misshapen like kinase 1)
- FRK (fyn related Src family tyrosine kinase)
- MYLK2 (myosin light chain kinase 2)
- PIK3CG (phosphatidylinositol-4,5-bisphosphate 3-kinase catalytic subunit gamma)
- DSTYK (dual serine/threonine and tyrosine protein kinase)
- KPCD1
- ULK3 (unc-51 like kinase 3)
- PFCDPK1
- TESK1 (testis associated actin remodelling kinase 1)
- PI4KB (phosphatidylinositol 4-kinase beta)
- JAK1 (Janus kinase 1)
- STK10 (serine/threonine kinase 10)
- VGFR1
- CIT (citron rho-interacting serine/threonine kinase)
- KPCT
- CSF1R (colony stimulating factor 1 receptor)
- CDK8 (cyclin dependent kinase 8)
- M4K1
- MST1 (macrophage stimulating 1)
- FGFR1 (fibroblast growth factor receptor 1)
- PIP5K1C (phosphatidylinositol-4-phosphate 5-kinase type 1 gamma)
- MP2K2
- MAP4K5 (mitogen-activated protein kinase kinase kinase kinase 5)
- LIMK1 (LIM domain kinase 1)
- RET (ret proto-oncogene)
- TIE1 (tyrosine kinase with immunoglobulin like and EGF like domains 1)
- MAPK8 (mitogen-activated protein kinase 8)
- SIK1 (salt inducible kinase 1)
- MYLK4 (myosin light chain kinase family member 4)
- AXL (AXL receptor tyrosine kinase)
- FLT3 (fms related receptor tyrosine kinase 3)
- TNK2 (tyrosine kinase non receptor 2)
- ACVR2B (activin A receptor type 2B)
- HCK (HCK proto-oncogene, Src family tyrosine kinase)
- PLK4 (polo like kinase 4)
- BMPR1B (bone morphogenetic protein receptor type 1B)
- NEK11 (NIMA related kinase 11)
- RPS6KA2 (ribosomal protein S6 kinase A2)
- CSK (C-terminal Src kinase)
- ABL2 (ABL proto-oncogene 2, non-receptor tyrosine kinase)
- MET (MET proto-oncogene, receptor tyrosine kinase)
- RAF1 (Raf-1 proto-oncogene, serine/threonine kinase)
- YES1 (YES proto-oncogene 1, Src family tyrosine kinase)
- STK36 (serine/threonine kinase 36)
- DDR1 (discoidin domain receptor tyrosine kinase 1)
- EPHA3 (EPH receptor A3)
- EGFR (epidermal growth factor receptor)
- SRMS (src-related kinase lacking C-terminal regulatory tyrosine and N-terminal myristylation sites)
- CDC42BPG (CDC42 binding protein kinase gamma)
- TYK2 (tyrosine kinase 2)
- TGFBR2 (transforming growth factor beta receptor 2)
- MAP3K20 (mitogen-activated protein kinase kinase kinase 20)
- MK11
- FES (FES proto-oncogene, tyrosine kinase)
- MLCK

Set: Vemurafenib
